# vestibulocochlear nerve maturation

Organism: Gallus gallus
Source: Gene Ontology annotations
Aspect: biological process
Evidence codes: IEA electronic annotation

A developmental process, independent of morphogenetic (shape) change, that is required for the vestibulocochlear nerve to attain its fully functional state. This sensory nerve innervates the membranous labyrinth of the inner ear. The vestibular branch innervates the vestibular apparatus that senses head position changes relative to gravity. The auditory branch innervates the cochlear duct, which is connected to the three bony ossicles which transduce sound waves into fluid movement in the cochlea.

Genes annotated directly (1):
- NPR2 (natriuretic peptide receptor 2): involved in, IEA

Identifier: GO:0021647
Parent terms: is a cranial nerve maturation; part of vestibulocochlear nerve development
